Phenotype: chemical compound accumulation: increased (N,N'-diformyldityrosine)
Species: Saccharomyces cerevisiae S288C
Database: Saccharomyces Genome Database phenotype annotations
Parent terms: is a chemical compound accumulation: increased

Genes whose perturbation gives this phenotype (1):
- DTR1 (Dtr1p): null, classical genetics PMID:12455697
